Transcription factor: Cebpg (CCAAT/enhancer binding protein gamma)
Species: Mus musculus
Database: UniBind robust binding sites
Method: ChIP-seq peaks with a well-placed motif match, within 1000 bases of a transcription start site; from most of the collection's experiments

Genes with a site, most supported first (494):
Snord87, Snhg6, Gm38342, Lmbrd1, ENSMUSG00000101223, Arid5a, Il1rl2, Sumo1, Fn1, Apol7d, Farsb, Rhbdd1, Slc16a14, Cab39, Atg16l1, Hjurp, Ankmy1, Capn10, Stk25, Gm28536, Ppp1r15b, Gm26616, Cyb5r1, Gm15850, Ptgs2,
Ptgs2os, Gm9687, Niban1, Tor3a, Cenpl, Dars2, Mir199a-2, Dnm3os, ENSMUSG00000103383, Mpc2, Dcaf6, Gm18407, Ddr2, Zbtb18, Gm26801, Degs1, Eprs1, Angel2, Atf3, Gm37074, Ppp2r5a, A330023F24Rik, Mthfd1l, Aig1, Mir7663,
Gm15271, Tspyl4, Gm26564, Chst3, Hnrnph3, Pbld2, Ipmk, Csnk1g2, Apba3, Mrpl54, Cactin, Glt8d2, Aldh1l2, Arl1, Gm4925, Rmst, Btg1, Xpot, Ddit3, ENSMUSG00000092384, LOC139637967, Mars1, Shmt2, Esyt1, Gm29585,
Mmp19, Xbp1, Grb10, Gm12022, Slc1a4, Hnrnph1, Uqcrq, Larp1, Sh3bp5l, Zfp672, Gm12258, Nlrp3, Kdm6b, Eif4a1, 2810408A11Rik, Neurl4, Dhx33, Serpinf1, Gm12336, Spag5, Taf15, Gm11429, ENSMUSG00000095969, Scpep1, Kat7,
Gm11520, B4galnt2, Atp5mc1, Hoxb9, B230217C12Rik, Ormdl3, Igfbp4, Krtap3-1, Eif1, Plekhh3, Becn1, Slc25a39, Taco1, ENSMUSG00000085255, Fdxr, Mfsd11, Srsf2, Usp36, Mir1932, Pycr1, Iah1, Dnajb9, Mir5627, Npas3, Dhrs7,
Rad51b, Zfyve26, Acot2, Mideas, Gm46369, Jdp2, Gm47863, Fbln5, Otub2, Vrk1, Wars1, Wdr25, Gtpbp4, Lgals8, Tbce, AW209491, H4c8, Gm11335, H3c7, H2bc9, Gm11369, ENSMUSG00000114525, Iars1, Gm37872, Nfil3,
Prxl2c, Gm28557, Cast, Atg10, Lhfpl2, Zbed3, Enc1, Gm48876, Oxsm, Gm47794, Samd8, Nisch, Dph3, Oxnad1, Ghitm, Gm21010, Gnpnat1, Gm49342, Pnp, Slc7a7, Pck2, Gm36107, Mbnl2, Tars1, Marchf6,
Gm37947, Lrrc14, Recql4, Josd1, Tef, Gm17597, Xrcc6, Desi1, Pacsin2, Adm2, Alg10, Mir7648, Slc38a2, Gm38144, Bcdin3d, Soat2, Litaf, ENSMUSG00000087556, Fetub, Bcl6, Gm37419, Atp13a3, Lsg1, Tnk2, Dppa2,
Cryzl1, 1600002D24Rik, Zfp760, Ergic1, Kifc5b, Bltp3a, Mapk14, Trp53cor1, ENSMUSG00000092602, Kifc1, Atp6v1g2, Nfkbil1, ENSMUSG00000089849, Ubr2, Tomm6, Tomm6os, Prepl, Camkmt, ENSMUSG00000117414, Apc, Etf1, Gm22200, Hspa9, Tmco6, Lars1,
Cep120, Gm33732, Nars1, Ptgr3, Rps6kb2, Rbm4, Sf3b2, Gm50203, Slc3a2, Hnrnpul2, Ttc9c, Psat1, ENSMUSG00000118270, Gm50181, 2410080I02Rik, Smarca2, Vldlr, Aldh18a1, Frat2, Got1, BC037704, Mxi1, Ccdc186, Gm50440, Cacul1,
Dclre1c, Cdnf, Msantd7, Hspa14, Phyh, Man1b1, Phyhd1, Nup188, Dolk, Tnfaip6, Gm13577, Dhrs9, Zfp385b, Nup35, Gm13684, Calcrl, Cry2, Alkbh3os1, Arl14ep, Fibin, 3110099E03Rik, Gm28183, Knl1, Chac1, Ino80,
Slc20a1, Gm56350, Gm25703, Ap5s1, Crls1, Gm14104, Apmap, Trib3, Eif2s2, Rbm39, ENSMUSG00000087684, Cass4, Zbtb10, Skil, Acad9, Slc7a11, Gm42476, Tmem154, Arhgef2, Krtcap2, Zbtb7b, Flad1, Il6ra, Gm42809, Hax1,
Gm19710, Ilf2, Ensa, Ciart, H4c14, Gm38227, Pde4dip, Phgdh, Hsd3b1, Csde1, Sars1, Ank2, Adh7, Spata1, Gng5, Mdn1, Glipr2, Gne, Rad23b, ENSMUSG00000082613, Tnc, Ttc39b, Gm12609, Txndc12, Btf3l4,
Eps15, Nsun4, Plk3, Slc6a9, Inpp5b, Stk40, Yars1, S100pbp, Sesn2, Gm12981, Gpatch3, Extl1, Cdc42, Ubr4, Rcc2, Spen, Miip, Fv1, Mthfr, Clcn6, ENSMUSG00000084807, Acot7, Gpr153, Mib2, Ssu72,
Ptpn12, Prkag2, 2900005J15Rik, Ift172, Gm43809, Uvssa, D5Ertd579e, Gm42551, Dthd1, Gm43594, Rchy1, Thap6, Abraxas1, Gm43514, Arhgap24, Aff1, Pitpnb, ENSMUSG00000099219, Gm27680, Coq5, Ran, Psph, Gm43019, Abhd11, Gm43372,
Ywhag, Orai2, Nudt1, Tecpr1, Gm43267, Pdap1, Bud31, Slc7a1, Gm50627, Tac1, Asns, ENSMUSG00000088118, 1700016P04Rik, Mdfic, Atp6v1f, Rny1, Hoxa1, Hotairm1, ENSMUSG00000098537, Creb5, Gars1, Smarcad1, Rpia, Sh2d6, Mthfd2,
Gm43890, Nagk, ENSMUSG00000101655, H1f8, Apobec1, ENSMUSG00000107946, Smim10l1, Lockd, H2aj, ENSMUSG00000105415, Bcat1, Cebpg, ENSMUSG00000108333, AI987944, Gm17102, Rpl13a, Gys1, Ruvbl2, Plekha4, Ppp1r15a, Fgf21, Gm14377, Prmt3, Gm27252, E030018B13Rik,
Lins1, Chd2, Isg20, Gm45222, Tenm4, Gm15413, Gm15416, Dgat2, Trim66, Sbf2, Ccp110, Polr3e, ENSMUSG00000053358, Atxn2l, Eif3c, Nupr1, Cd2bp2, Cox6a2, Zfp696, Sec23ip, Gm44672, Cars1, ENSMUSG00000086828, Gm45073, 4833411C07Rik,
ENSMUSG00000109291, Adam9, Hgsnat, Eif4ebp1, 5430403N17Rik, AI429214, Fgf20, Micu3, Mir7666, Mtus1, Clcn3, Hmox1, Gpt2, Nudt21, Ogfod1, Nup93, Herpud1, Gm15890, Aars1, Cotl1, ENSMUSG00000097812, Ankrd11, Spire2, Tubb3, Gm32856,
ENSMUSG00000111540, Usp2, Hmbs, Pafah1b2, Nnmt, Snx33, ENSMUSG00000094201, Sltm, Aqp9, Gm29395, Zbtb38, Lztfl1, Gm14493, Slc7a3, Ogt, Pcdh11x, Morf4l2, Il13ra2, Gm15201
